# peptide transport

Organism: Saccharomyces cerevisiae S288C
Source: Gene Ontology annotations
Aspect: biological process
Evidence codes: IEA electronic annotation; IMP mutant phenotype

The directed movement of peptides, compounds of two or more amino acids where the alpha carboxyl group of one is bound to the alpha amino group of another, into, out of or within a cell, or between cells, by means of some agent such as a transporter or pore.

Genes annotated directly (2):
- MDL2 (ATP-binding cassette permease MDL2): involved in, IEA
- PTR2 (Ptr2p): involved in, IMP PMID:8264579

Further genes annotated to more specific terms (9):
GEX1, OPT2, STE6, MDL1, SEO1, OPT1, GEX2, YGL114W, DAL5

Identifier: GO:0015833
Parent terms: is a transport
Child terms with annotated genes: oligopeptide transport (11)
